Organism: Homo sapiens
Source: Rat Genome Database disease ontology annotations
Evidence codes: IAGP association of genotype and phenotype; IEP expression pattern

Genes annotated directly (5):
- TNF (tumor necrosis factor): IAGP PMID:20720222; IEP PMID:19585364; IEP PMID:21394064 | disease progression, IEP PMID:21849807 | severity, IEP PMID:21139707
- IL10 (interleukin 10): IAGP PMID:20720222
- IL1B (interleukin 1 beta): IEP PMID:19585364
- HLA-B (major histocompatibility complex, class I, B): IAGP PMID:9756436
- IL6 (interleukin 6): IEP PMID:22025890 | susceptibility, IAGP PMID:22025890

Disease: Eales Disease
Identifier: DOID:9004932
Synonyms: Idiopathic obliterative vasculopathy; Idiopathic recurrent vitreal hemorrhage
Parent terms: is a retinal vasculitis; is a Neovascularization, Pathologic
